# L-alanine biosynthetic process

Organism: Mus musculus
Source: Gene Ontology annotations
Aspect: biological process
Evidence codes: IMP mutant phenotype

The chemical reactions and pathways resulting in the formation of L-alanine, the L-enantiomer of 2-aminopropanoic acid, i.e. (2S)-2-aminopropanoic acid.

Genes annotated directly (1):
- Gpt2 (glutamic pyruvate transaminase (alanine aminotransferase) 2): involved in, IMP PMID:37414778

Identifier: GO:0042852
Synonyms: L-alanine anabolism; L-alanine biosynthesis; L-alanine formation; L-alanine synthesis
Parent terms: is a alanine biosynthetic process; is a pyruvate family amino acid biosynthetic process
